# iris

Organism: Danio rerio
Source: FishEnrichr library Phenotype GeneRIF Predicted zscore
Set type: genes predicted for the term from their co-expression with genes already linked to it

Genes (87):
rpl22, vsx1, mmp14a, pou3f2b, gatm, tfap2a, nr2f2, rho, alcama, six6b, tbx2a, opn1sw2, fgfr2, myo1b, ednraa, col1a1b, yap1, elovl4b, opn1lw1, grifin, ascl1a, ackr3b, ascl1b, tbx2b, cemip2,
isl2a, isl1a, col18a1a, irx4a, otpb, flt4, neurog1, rps19, mdka, efnb2a, ajuba, tox, nrarpa, ephb4b, foxc1a, bhlhe22, lhx4, sox5, fus, her12, otx2b, gpc4, col4a5, crb1, serpinh1b,
myo5b, six3b, gas6, gli2a, lmx1ba, dlc, naca, her2, cdon, wls, cyp26c1, pmelb, enc3, dla, hes1, pitx3, thrb, hmx1, vsx2, pcdh18b, cxcl12b, s1pr1, notch3, nr2f1a, fezf2,
asic4b, jam3b, col4a6, gamt, rbp3, lfng, ewsr1a, gbx2, boc, cdh2, rpl36, pax6a
